Smell
Homo sapiens, Harmonizome dataset HuGE Navigator Gene-Phenotype Associations

Set type: phenotype
Association: gene-phenotype associations by automated GWAS curation
Measurement: genetic association by text-mining

Genes (13):
- TAS2R50 (taste 2 receptor member 50)
- GNAT3 (G protein subunit alpha transducin 3)
- TRPA1 (transient receptor potential cation channel subfamily A member 1)
- ATP13A2 (ATPase cation transporting 13A2)
- SCN9A (sodium voltage-gated channel alpha subunit 9)
- LRRK2 (leucine rich repeat kinase 2)
- SNCA (synuclein alpha)
- SCNN1D (sodium channel epithelial 1 subunit delta)
- GNRH1 (gonadotropin releasing hormone 1)
- APOE (apolipoprotein E)
- OR7D4 (olfactory receptor family 7 subfamily D member 4)
- KCNA3 (potassium voltage-gated channel subfamily A member 3)
- TAS2R60 (taste 2 receptor member 60)
